response to methylglyoxal
Candida dubliniensis CD36, Gene Ontology annotations

Any process that results in a change in state or activity of a cell or an organism (in terms of movement, secretion, enzyme production, gene expression, etc.) as a result of a methylglyoxal stimulus. Methylglyoxal is a 2-oxoaldehyde derived from propanal.

Identifier: GO:0051595
Synonyms: response to pyruvaldehyde
Parent terms: is a response to ketone
Aspect: biological process
Evidence codes: IEA electronic annotation

Genes annotated directly (1):
- MRR1 (Mrr1p): acts upstream of or within, IEA
